GO term: exploration behavior
Species: Danio rerio
Database: Gene Ontology annotations
Description: The specific behavior of an organism in response to a novel environment or stimulus.
Identifier: GO:0035640
Synonyms: exploration behaviour; exploratory behavior; exploratory behaviour
Parent terms: is a behavior
Child terms with annotated genes: locomotory exploration behavior (4)
Aspect: biological process
Evidence codes: IMP mutant phenotype

Genes annotated directly (1):
- bcas3 (BCAS3 microtubule associated cell migration factor): acts upstream of or within, IMP PMID:40481608

Further genes annotated to more specific terms (4):
mgat1a, mgat1b, cln8, adgrl3.1
